# SUN domain

Organism: Homo sapiens
Source: Harmonizome dataset InterPro Predicted Protein Domain Annotations
Set type: protein domain
Association: protein-protein domain associations by sequence similarity to domain signatures
Measurement: association by computational motif search

Genes (7):
SUN3 SUN1 SUN5 HECTD1 SPAG4 SUCO SUN2

Link: https://www.ebi.ac.uk/interpro/entry/IPR012919
